# response to unfolded protein (GO:0006986)

Organism: Danio rerio
Source: FishEnrichr library GO Biological Process 2018
Set type: genes annotated to a Gene Ontology biological process

Genes (10):
hspa13, hsp70l, hsp70, hspa8, si:ch211-199o1, hspa14, si:dkey-4p15, hsc70, hspa5, hspa9
